# GO0005783 endoplasmic reticulum

Organism: Rattus norvegicus
Source: miEAA, miRWalk GO mature

microRNAs (23):
- rno-miR-15b-5p
- rno-miR-322-5p
- rno-miR-342-3p
- rno-miR-292-5p
- rno-miR-30a-5p
- rno-miR-30e-5p
- rno-miR-30b-5p
- rno-let-7d-5p
- rno-miR-150-5p
- rno-miR-1-3p
- rno-miR-494-3p
- rno-miR-29c-3p
- rno-miR-485-5p
- rno-miR-7a-5p
- rno-miR-29a-3p
- rno-let-7a-5p
- rno-let-7e-5p
- rno-miR-30c-5p
- rno-miR-30d-5p
- rno-miR-290
- rno-miR-29b-3p
- rno-miR-16-5p
- rno-let-7e
